Disease: Muscle Tone Atonic
Species: Homo sapiens
Database: DisGeNET, curated associations
UMLS: C0427202
Class: Sign or Symptom

Associated genes (6):
- ABAT (4-aminobutyrate aminotransferase): score 0.30; CTD; 1 papers
- LETM1 (leucine zipper and EF-hand containing transmembrane protein 1): score 0.30; CTD; 1 papers
- MECP2 (methyl-CpG binding protein 2): score 0.30; CTD; 1 papers
- RRM2B (ribonucleotide reductase regulatory TP53 inducible subunit M2B): score 0.30; CTD; 1 papers
- CHST14 (carbohydrate sulfotransferase 14): score 0.30; CTD; 1 papers
- KANSL1 (KAT8 regulatory NSL complex subunit 1): score 0.30; CTD; 2 papers
